# ATP phosphoribosyltransferase activity

Organism: Aspergillus nidulans FGSC A4
Source: Gene Ontology annotations
Aspect: molecular function
Evidence codes: IBA biological aspect of ancestor; IEA electronic annotation

Catalysis of the reaction: 1-(5-phospho-D-ribosyl)-ATP + diphosphate = ATP + 5-phospho-alpha-D-ribose 1-diphosphate.

Genes annotated directly (1):
- ANIA_03748 (ATP phosphoribosyltransferase): enables, IBA; IEA

Identifier: GO:0003879
Parent terms: is a pentosyltransferase activity
